Abnormal Epidermal Layer Morphology MP:0001216
Mus musculus, Enrichr library MGI Mammalian Phenotype Level 4 2024

Set type: genes associated with a phenotype
Resource: http://www.informatics.jax.org/

Genes (68):
- Plod3 (procollagen-lysine, 2-oxoglutarate 5-dioxygenase 3)
- Krt5 (keratin 5)
- Edaradd (EDAR associated via death domain)
- Pnpla1 (patatin-like phospholipase domain containing 1)
- Grhl1 (grainyhead like transcription factor 1)
- Chuk (conserved helix-loop-helix ubiquitous kinase)
- Map3k11 (mitogen-activated protein kinase kinase kinase 11)
- Abca12 (ATP-binding cassette, sub-family A member 12)
- Jup (junction plakoglobin)
- Sharpin (SHANK-associated RH domain interacting protein)
- Foxp3 (forkhead box P3)
- Cd109 (CD109 antigen)
- Dsc1 (desmocollin 1)
- Cdsn (corneodesmosin)
- Zdhhc21 (zinc finger, DHHC domain containing 21)
- Tgm1 (transglutaminase 1, K polypeptide)
- Foxn1 (forkhead box N1)
- Gsdma (gasdermin A)
- Cyp26b1 (cytochrome P450, family 26, subfamily b, polypeptide 1)
- Ptges3 (prostaglandin E synthase 3)
- Spink5 (serine peptidase inhibitor, Kazal type 5)
- Lmna (lamin A)
- Hr (Hr, lysine demethylase and nuclear receptor corepressor)
- Hoxc13 (homeobox C13)
- Itgb2 (integrin beta 2)
- Egfr (epidermal growth factor receptor)
- Ppara (peroxisome proliferator activated receptor alpha)
- Nin (ninein)
- Mysm1 (myb-like, SWIRM and MPN domains 1)
- Fgf10 (fibroblast growth factor 10)
- Gli3 (GLI-Kruppel family member GLI3)
- Elovl4 (ELOVL fatty acid elongase 4)
- Krt76 (keratin 76)
- T (brachyury, T-box transcription factor T)
- Fa2h (fatty acid 2-hydroxylase)
- Raf1 (Raf1 proto-oncogene, serine/threonine kinase)
- Grhl3 (grainyhead like transcription factor 3)
- Trps1 (transcriptional repressor GATA binding 1)
- Frem1 (Fras1 related extracellular matrix protein 1)
- Dgat1 (diacylglycerol O-acyltransferase 1)
- TP63
- Krt14 (keratin 14)
- Dgat2 (diacylglycerol O-acyltransferase 2)
- Lama3 (laminin, alpha 3)
- C8ORF44-SGK3
- Pkp3 (plakophilin 3)
- Rabgef1 (RAB guanine nucleotide exchange factor (GEF) 1)
- Col17a1 (collagen, type XVII, alpha 1)
- Cd34 (CD34 antigen)
- Krt10 (keratin 10)
- Il1rn (interleukin 1 receptor antagonist)
- Ahr (aryl-hydrocarbon receptor)
- Itgb4 (integrin beta 4)
- Xpa (xeroderma pigmentosum, complementation group A)
- Slc27a4 (solute carrier family 27 (fatty acid transporter), member 4)
- Sfn (stratifin)
- Col7a1 (collagen, type VII, alpha 1)
- Lbr (lamin B receptor)
- Sgpp1 (sphingosine-1-phosphate phosphatase 1)
- Ppp1r13l (protein phosphatase 1, regulatory subunit 13 like)
- Fgfr2 (fibroblast growth factor receptor 2)
- Bcl11b (B cell leukemia/lymphoma 11B)
- Card14 (caspase recruitment domain family, member 14)
- Lep (leptin)
- Irf6 (interferon regulatory factor 6)
- Brca2 (breast cancer 2, early onset)
- Gjb6 (gap junction protein, beta 6)
- Nfkbiz (nuclear factor of kappa light polypeptide gene enhancer in B cells inhibitor, zeta)
